PMC3975838 F1
Homo sapiens, Enrichr library PFOCR Pathways 2023

Study: PMC3975838
Set type: genes read from a pathway figure of a published paper
Resource: https://pfocr.wikipathways.org/

Genes (12):
GLI3, CCND1, JAK2, STAT6, SUFU, GLI2, MCL1, STAT3, SMO, BCL2, GLI1, PIM1
